Organism: Homo sapiens
Source: miEAA, GO Annotations indirect mature

microRNAs (69):
- hsa-miR-103a-3p
- hsa-miR-1266-5p
- hsa-miR-1277-5p
- hsa-miR-128-3p
- hsa-miR-16-5p
- hsa-miR-190a-3p
- hsa-miR-203a-3p
- hsa-miR-20b-3p
- hsa-miR-2114-5p
- hsa-miR-214-5p
- hsa-miR-219a-1-3p
- hsa-miR-223-5p
- hsa-miR-24-3p
- hsa-miR-26b-5p
- hsa-miR-297
- hsa-miR-30a-5p
- hsa-miR-3163
- hsa-miR-342-5p
- hsa-miR-363-5p
- hsa-miR-3662
- hsa-miR-3664-3p
- hsa-miR-371a-5p
- hsa-miR-371b-5p
- hsa-miR-373-5p
- hsa-miR-383-3p
- hsa-miR-410-3p
- hsa-miR-4282
- hsa-miR-4433a-3p
- hsa-miR-4518
- hsa-miR-4651
- hsa-miR-4653-3p
- hsa-miR-4654
- hsa-miR-4664-5p
- hsa-miR-4695-5p
- hsa-miR-4698
- hsa-miR-4753-5p
- hsa-miR-4761-5p
- hsa-miR-4768-3p
- hsa-miR-4769-5p
- hsa-miR-5011-5p
- hsa-miR-511-3p
- hsa-miR-5187-5p
- hsa-miR-5189-3p
- hsa-miR-548aa
- hsa-miR-548ap-3p
- hsa-miR-548as-3p
- hsa-miR-548at-3p
- hsa-miR-548ay-3p
- hsa-miR-548t-3p
- hsa-miR-5588-3p
- hsa-miR-564
- hsa-miR-567
- hsa-miR-5690
- hsa-miR-6078
- hsa-miR-608
- hsa-miR-6083
- hsa-miR-616-5p
- hsa-miR-665
- hsa-miR-6728-5p
- hsa-miR-6737-5p
- hsa-miR-6745
- hsa-miR-6747-5p
- hsa-miR-6812-5p
- hsa-miR-6819-5p
- hsa-miR-6867-5p
- hsa-miR-6880-5p
- hsa-miR-6890-5p
- hsa-miR-7977
- hsa-miR-8063

microRNA set: glutathione disulfide oxidoreductase activity (GO:0015038)
